MIR3648-2 (Homo sapiens): relations recorded in curated interaction databases

MIR3648-2 interacts with TRIM25 (BioGRID) [PMID 29117863].